Regulator: ZNF274 (zinc finger protein 274)
Species: Homo sapiens
Database: RegNetwork

Targets (132):
BCR, AIF1L, CPNE1, ZFAS1, FRG1BP, ARHGAP5-AS1, ACRBP, ZNF454, ZSCAN18, C19orf18, RSPH14, SCFD1, LRSAM1, SNORD116-4, ABL1, ACIN1, ZNF514, LAMC3, PPP2R3C, AP4S1, G2E3, ANKRD30BL, TRAPPC6B, SNORD116-11, SEC23A,
GMPR2, C14orf119, SNORD116-3, PNN, SNORD116-5, MGME1, SNORD12B, GNAZ, RALGAPA1, PRAME-AS, NFS1, ZNF426, SPTLC3, TINF2, ROCK1P1, ZNF300, NUBPL, COCH, PGBD3, MAPK1, PSME1, PRORP, ZNF595, SNORD116-9, DTD2,
SNORD116-2, SNORD116-7, QRFP, BAGE4, GEMIN2, TOP3B, BAGE2, FANK1, SNX5, ARHGAP5, ZNF280B, ZNF699, BAGE3, ZNF502, CBFA2T2, FBXO33, BAGE5, SNORD116-10, TRIM48, NUP214, BAZ1A, DAD1, ZNF501, YDJC, AJUBA,
NEDD8, HEATR5A, PDE4DIP, OXA1L, MIA2, PRAME, STRN3, SERPIND1, RAB36, SNORD116-8, STXBP6, ROMO1, PMF1, YPEL1, CCDC116, HECTD1, EMC9, SNORA65, SNORD12C, PTP4A1, SEC22B, ZNFX1, IGLL5, FAM177A1, SNORD116-16,
ZNF572, SNORD116-15, NBPF1, LPAR5, SNORD116-1, ZNF718, PSMA6, UNC45B, NOP9, RBM39, SDF2L1, ZNF555, SNORD12, RPL12, BRMS1L, SNORD17, MBIP, SNORD116-14, DHRS1, SRP54, ZNF280A, FBXW4P1, SNORD116-12, DHRS2, ZNF177,
NLE1, FIBCD1, BAGE, SNORD116-6, SNORD116-13, CFL2, PPIL2
